Gene list: PMC3145766-pone.0022856.s007.xlsx-Down-reg-overrep-bp-BINGO-Unnamed 58
Species: Homo sapiens
Database: Enrichr library Rummagene signatures
Study: PMC3145766
Set type: gene sets mined from supplementary tables of open-access papers
Resource: https://rummagene.com/

Labelled down (10):
PYM1, PDLIM1, HNRNPD, PKP4, TIMCC, SLC11A2, TRIML2, LEFTY2, CCDC150, PTPRF
